Relations of Homo sapiens IL17RE in curated interaction databases, through Pathway Commons

IL17RE interacts with ACTA2 (IntAct/BioGRID) [PMID 28514442]; ACTBL2 (IntAct/BioGRID) [PMID 28514442]; FAT3 (IntAct/BioGRID) [PMID 28514442]; GORAB (IntAct/BioGRID) [PMID 28514442]; HMMR (IntAct/BioGRID) [PMID 28514442]; IL17RA (IntAct) [PMID 21993848]; PPFIA1 (IntAct/BioGRID) [PMID 28514442]; PSME3IP1 (IntAct/BioGRID) [PMID 28514442]; PSMG3 (IntAct/BioGRID) [PMID 28514442]; PSMG4 (IntAct/BioGRID) [PMID 28514442]; TOP3B (BioGRID) [PMID 35748872].